response to retinoic acid
Bos taurus, Gene Ontology annotations

Any process that results in a change in state or activity of a cell or an organism (in terms of movement, secretion, enzyme production, gene expression, etc.) as a result of a retinoic acid stimulus.

Identifier: GO:0032526
Synonyms: response to vitamin A acid
Parent terms: is a response to lipid; is a response to oxygen-containing compound
Child terms with annotated genes: cellular response to retinoic acid (20)
Aspect: biological process
Evidence codes: IEA electronic annotation; ISS sequence or structural similarity

Genes annotated directly (1):
- CTSH (cathepsin H): involved in, ISS

Genes annotated directly: involved in, IEA (12):
- CDKN2D (cyclin dependent kinase inhibitor 2D)
- ASCL1 (achaete-scute family bHLH transcription factor 1)
- TMEM161A (transmembrane protein 161A)
- AQP3 (aquaporin 3)
- RARG (retinoic acid receptor gamma)
- TRIM16 (tripartite motif containing 16)
- ALDH1A2 (aldehyde dehydrogenase 1 family member A2)
- GATA4 (GATA binding protein 4)
- RXRA (retinoid X receptor alpha)
- GATA6 (GATA binding protein 6)
- TIE1 (tyrosine kinase with immunoglobulin like and EGF like domains 1)
- TBX2 (T-box transcription factor 2)

Further genes annotated to more specific terms (19):
A0AAF6YHR7, ABL2, AQP1, BRINP1, BRINP3, CYP26B1, EPHA3, GSK3B, LYN, OSR1, PTK2B, PTK6, RXRB, SNW1, SOX9, STRA8, TESC, TWF2, WNT7B
